Organism: Homo sapiens
Source: ChEA3 tissue library, cervix
Content: genes co-expressed with the factor in samples of this tissue

Co-expressed genes (300):
SCN5A, SCARF2, SOD3, EBF4, ZDHHC1, COL6A1, CYP7B1, FGFR1, COL6A2, TAMALIN, TAGLN, MFGE8, SLC22A17, THBS2, TSPAN9, BGN, TRIB2, COL8A2, ITPKB, VCAM1, PDGFRB, AEBP1, COL13A1, COL1A1, IGDCC4,
ESR1, PTK7, ISLR, TAFA5, ADAMTS2, KDR, PTGDS, GSN, MXRA5, ARHGAP31, ZNF853, SYNPO2, TNXB, LOXL1, THY1, COL6A3, NFASC, TNFSF12, IL34, CLIP2, APBB1, FOXO1, MAF, MAGEL2, COL18A1,
LAYN, GAS7, C1QTNF5, JCAD, DMRT2, CSDC2, LRP1, ECM1, CYS1, MVB12B, SULF1, KIAA1755, LRIG1, MDK, IGFBP2, VIM, ADAM33, DIP2C, LTBP2, MICAL1, DCHS1, SPARCL1, DACT1, EMILIN1, IGFBP5,
SFRP4, CADPS2, ITM2C, MYO1D, ZNF532, DDAH2, MAP1B, TENM4, NR2F2, NYNRIN, EVA1B, POSTN, IRS1, PNMA8B, RBM24, MYLK, XG, FNDC1, JAM3, TCF4, FRZB, ADAMTS7, NID1, ZNF516, ZNF704,
FNDC4, PLEKHA4, RNF144A, C11orf96, AMOT, MAGED1, CD81, PDZRN3, FLNC, ALDH1A1, ANK2, GJA1, MOXD1, HYDIN2, BOC, TSHZ3, TNFRSF14, MMP11, PKIG, COL14A1, ST8SIA2, GSC, TBC1D1, SHC2, ACVRL1,
NRP2, LRFN5, TMEFF1, SERPING1, SFRP1, EPHB3, FMOD, METTL24, CCDC92, ZNF502, IL33, FZD7, EPHB6, EFEMP2, GPNMB, MMP23A, NDN, COL16A1, CPXM1, MXRA8, MAGED4, RHOJ, BNC2, MGP, ACSS3,
CMTM3, AL513122.2, PRELP, SPON2, TP53INP1, LIMD2, PLEKHH2, IL17RD, COL9A2, SLC7A8, RCAN2, MAGED4B, SGCD, HSD17B14, MXRA5Y, ALDH1A2, RSPO1, PRR16, SGIP1, C1R, SCUBE2, RET, TNS1, ADAMTS12, MDGA1,
PRLR, ZNF711, TMEM132D, MEGF10, MFAP5, CORO2B, GNA14, LRCH2, SPSB1, COL21A1, NAP1L3, PCDHGB2, NFATC1, MTCL3, TMEM204, PCDHGA3, PCDHB5, PCDH19, PLTP, HPSE2, DTX3, SERP2, LHFPL6, LRRTM1, GPRASP2,
MFAP4, CRYM, DPP4, FAM90A11, PLPP4, SERINC5, KANK2, TMEM132E, FGF20, CSRNP3, NBL1, SLIT2, SELENOP, DACH1, RAB9B, SERPINF1, RP11-578F21.10, PBXIP1, TMEM150C, FIBIN, GRIA3, TMEM252, ANKRD35, AR, PURG,
ADCY8, PTPN21, LRRC32, CLIP3, LRRC17, C14orf132, AL049829.1, COL1A2, HSPB2, COL11A1, RASL12, RXFP1, AKAP19, GPRASP1, WBP1L, FAP, DLC1, RSPO2, LRRTM3, TMSB15A, HFM1, APPL2, CTHRC1, TMEM215, SPATA18,
FAM171A1, ETV1, PCDHGA12, OLFML3, GREM1, LUM, SNAP91, EVX2, CTSK, GTF2A1L, ZFHX4, ADAM23, ABR, CCL11, NFATC4, CHRM2, TEK, SNCAIP, PTN, TMEM35A, HEPH, CDH11, STON1, NEFM, EFS,
TRPV4, STMN2, NIPAL2, ANXA6, DOK5, PLXDC2, EPS8, PRSS35, HOXD13, CTSB, ACE, LRRN1, PCDHGA4, MMP14, TPST1, KIF3C, GSTA4, MCRIP1, RERE, DPYSL3, BRINP1, PAMR1, TIMP2, CATSPERT, ZCCHC24

Transcription factor: HIC1 (HIC ZBTB transcriptional repressor 1)
